ubiquitin-protein transferase inhibitor activity
Xenopus tropicalis, Gene Ontology annotations

Binds to and stops, prevents or reduces the activity of a ubiquitin-protein transferase.

Identifier: GO:0055105
Parent terms: is a enzyme inhibitor activity; is a ubiquitin-protein transferase regulator activity
Child terms with annotated genes: ubiquitin ligase inhibitor activity (1)
Aspect: molecular function
Evidence codes: IBA biological aspect of ancestor

Genes annotated directly (1):
- glmn (glomulin, FKBP associated protein): enables, IBA

Further genes annotated to more specific terms (1):
fbxo5
